Organism: Saccharomyces cerevisiae S288C
Source: Saccharomyces Genome Database phenotype annotations

Genes whose perturbation gives this phenotype (4):
- ATX1 (copper metallochaperone ATX1): null, classical genetics, pH 8.1, supplemented with Cu2+ PMID:14993228; null, classical genetics, pH8.1, supplemented with Fe2+ PMID:14993228
- CCC2 (Cu(2+)-transporting P-type ATPase CCC2): null, classical genetics, pH8.1, supplemented with Fe2+ PMID:14993228
- FET3 (ferroxidase FET3): null, classical genetics, pH8.1, supplemented with Fe2+ PMID:14993228
- FET4 (Fet4p): null, classical genetics, pH8.1, supplemented with Fe2+ PMID:14993228

Phenotype: alkaline pH resistance: normal
The level of resistance to alkaline pH.
